lawn leaving behavior variant WBPhenotype:0001983
Caenorhabditis elegans, WormEnrichr library RNAi Phenotypes WormBase 2018

Set type: genes associated with a phenotype

Genes (11):
- AC8.12 (pseudo)
- AC8.7 (pseudo)
- fbxa-103 (F-box domain-containing protein)
- lnp-1 (Endoplasmic reticulum junction formation protein lunapark;Endoplasmic reticulum junction formation protein lunapark-1)
- nspd-1 (Nematode Specific Peptide family, group D)
- nspd-2 (Nematode Specific Peptide family, group D)
- nspd-7 (Nematode Specific Peptide family, group D)
- pho-1 (Intestinal acid phosphatase)
- plpp-1.1 (Phosphatidic acid phosphatase type 2/haloperoxidase domain-containing protein)
- R03H10.6 (Replication protein A OB domain-containing protein)
- ZC239.14 (BTB domain-containing protein)
